Organism: Saccharomyces cerevisiae S288C
Source: Saccharomyces Genome Database phenotype annotations

Genes whose perturbation gives this phenotype (64):
- OST3 (dolichyl-diphosphooligosaccharide--protein glycotransferase OST3): null, systematic mutation set PMID:27693354
- YRR1 (Yrr1p): null, systematic mutation set PMID:27693354
- SSN3 (cyclin-dependent serine/threonine protein kinase SSN3): null, systematic mutation set PMID:27693354
- FLC1 (flavin adenine dinucleotide transporter): null, systematic mutation set PMID:27693354
- VBA5 (basic amino acid transporter): null, systematic mutation set PMID:27693354
- SIZ1 (SUMO ligase SIZ1): null, systematic mutation set PMID:27693354
- SER33 (phosphoglycerate dehydrogenase SER33): overexpression, classical genetics, significant increase in intracellular levels of serine in early and mid-exponential phase cells PMID:26774271
- NOP12 (rRNA-processing protein NOP12): null, systematic mutation set PMID:27693354
- CRD1 (cardiolipin synthase): null, classical genetics, intracellular levels of serine increased by 25% relative to wt PMID:31672571
- CHA4 (Cha4p): null, systematic mutation set PMID:27693354
- SKO1 (Sko1p): null, systematic mutation set PMID:27693354
- YDR514C (uncharacterized protein): null, systematic mutation set PMID:27693354
- PHO80 (Pho80p): null, systematic mutation set PMID:27693354
- RPL42A (60S ribosomal protein eL42 RPL42A): null, systematic mutation set PMID:27693354
- LAC1 (sphingosine N-acyltransferase LAC1): null, systematic mutation set PMID:27693354
- TRF5 (non-canonical poly(A) polymerase TRF5): null, systematic mutation set PMID:27693354
- NPR3 (Npr3p): null, systematic mutation set PMID:27693354
- YHR022C (uncharacterized protein): null, systematic mutation set PMID:27693354
- PUF6 (Puf6p): null, systematic mutation set PMID:27693354
- RPL20B (60S ribosomal protein eL20 RPL20B): null, systematic mutation set PMID:27693354
- UPS2 (Ups2p): null, systematic mutation set PMID:27693354
- HGH1 (Hgh1p): null, systematic mutation set PMID:27693354
- VAC14 (Vac14p): null, systematic mutation set PMID:27693354
- RPL34A (60S ribosomal protein eL34 RPL34A): null, systematic mutation set PMID:27693354
- TSR2 (Tsr2p): null, systematic mutation set PMID:27693354
- ADE17 (bifunctional phosphoribosylaminoimidazolecarboxamide formyltransferase/IMP cyclohydrolase ADE17): null, systematic mutation set PMID:27693354
- RPS4A (40S ribosomal protein eS4 RPS4A): null, systematic mutation set PMID:27693354
- ROY1 (Roy1p): null, systematic mutation set PMID:27693354
- YBR116C: null, systematic mutation set PMID:27693354
- OPI9 (Dubious open reading frame; unlikely to encode a functional protein, based on available experimental and comparative sequence data; partially overlaps the verified ORF VRP1/YLR337C): null, systematic mutation set PMID:27693354
- EFT2 (elongation factor 2): null, systematic mutation set PMID:27693354
- RAD7 (UV-damaged DNA-binding protein RAD7): null, systematic mutation set PMID:27693354
- RPS17B (40S ribosomal protein eS17 RPS17B): null, systematic mutation set PMID:27693354
- MAL32 (alpha-glucosidase MAL32): null, systematic mutation set PMID:27693354
- PCL1 (Pcl1p): null, systematic mutation set PMID:27693354
- HHY1 (Hhy1p): null, systematic mutation set PMID:27693354
- NSG2 (Nsg2p): null, systematic mutation set PMID:27693354
- PPS1 (tyrosine/serine/threonine protein phosphatase PPS1): null, systematic mutation set PMID:27693354
- CHA1 (L-serine/L-threonine ammonia-lyase CHA1): null, classical genetics, high serine load PMID:22277656
- DIT2 (putative cytochrome P450): null, systematic mutation set PMID:27693354
- BEM2 (GTPase-activating protein BEM2): null, systematic mutation set PMID:27693354
- SPT2 (Spt2p): null, systematic mutation set PMID:27693354
- BNI5 (Bni5p): null, systematic mutation set PMID:27693354
- SER3 (phosphoglycerate dehydrogenase SER3): overexpression, classical genetics, > 2-fold increase in intracellular levels of serine in early and mid-exponential phase cells PMID:26774271
- UBA4 (Uba4p): null, systematic mutation set PMID:27693354
- GRX2 (dithiol glutaredoxin GRX2): null, systematic mutation set PMID:27693354
- SNF11 (Snf11p): null, systematic mutation set PMID:27693354
- RPS24A (40S ribosomal protein eS24 RPS24A): null, systematic mutation set PMID:27693354
- HKR1 (Hkr1p): null, systematic mutation set PMID:27693354
- CUE3 (Cue3p): null, systematic mutation set PMID:27693354
- FAB1 (1-phosphatidylinositol-3-phosphate 5-kinase): null, systematic mutation set PMID:27693354
- BUD21 (Bud21p): null, systematic mutation set PMID:27693354
- RAD26 (DNA-dependent ATPase RAD26): null, systematic mutation set PMID:27693354
- YDL009C (uncharacterized protein): null, systematic mutation set PMID:27693354
- GAL11 (Gal11p): null, systematic mutation set PMID:27693354
- ECL1 (Ecl1p): null, systematic mutation set PMID:27693354
- SNF5 (Snf5p): null, systematic mutation set PMID:27693354
- BMH1 (14-3-3 family protein BMH1): null, systematic mutation set PMID:27693354
- SNF2 (SWI/SNF catalytic subunit SNF2): null, systematic mutation set PMID:27693354
- PEX25 (Pex25p): null, systematic mutation set PMID:27693354
- YGR064W: null, systematic mutation set PMID:27693354
- YJL043W (uncharacterized protein): null, systematic mutation set PMID:27693354
- SGO1 (Sgo1p): null, systematic mutation set PMID:27693354
- SNF6 (Snf6p): null, systematic mutation set PMID:27693354

Phenotype: chemical compound accumulation: increased (serine)
Parent terms: is a chemical compound accumulation: increased
